Transcription factor: E2F4 (E2F transcription factor 4)
Species: Homo sapiens
Database: TransmiR v3, ChIP-seq

Level 1: binding at a predicted promoter (177):
hsa-mir-6788, hsa-mir-3619, hsa-mir-3180-4, hsa-mir-563, hsa-mir-4741, hsa-mir-8075, hsa-mir-604, hsa-mir-6508, hsa-mir-7-3, hsa-mir-4514, hsa-mir-196a-1, hsa-mir-7703, hsa-mir-4754, hsa-mir-4522, hsa-mir-1180, hsa-mir-449b, hsa-mir-6782, hsa-mir-1302-3, hsa-mir-639, hsa-mir-451a, hsa-mir-5584, hsa-mir-3064, hsa-mir-33b, hsa-mir-6825, hsa-mir-3180-3,
hsa-mir-1228, hsa-mir-340, hsa-mir-6080, hsa-mir-128-1, hsa-mir-8065, hsa-mir-9899, hsa-mir-8085, hsa-mir-10393, hsa-mir-10399, hsa-mir-10395, hsa-mir-12122, hsa-mir-129-2, hsa-mir-6810, hsa-mir-6073, hsa-mir-3613, hsa-mir-15a, hsa-mir-6842, hsa-mir-3178, hsa-mir-4726, hsa-mir-9-3, hsa-mir-3159, hsa-mir-6871, hsa-mir-6529, hsa-mir-4755, hsa-mir-3166,
hsa-mir-6754, hsa-mir-9898, hsa-let-7a-3, hsa-mir-8072, hsa-mir-3143, hsa-mir-7976, hsa-mir-1179, hsa-mir-564, hsa-mir-6835, hsa-mir-3180-5, hsa-mir-6717, hsa-mir-455, hsa-mir-1233-1, hsa-mir-144, hsa-mir-6800, hsa-mir-24-1, hsa-mir-4746, hsa-mir-6081, hsa-mir-5693, hsa-mir-7845, hsa-mir-4785, hsa-mir-12119, hsa-mir-659, hsa-mir-4520-2, hsa-mir-1255b-2,
hsa-mir-9718, hsa-mir-551a, hsa-mir-6777, hsa-mir-4503, hsa-mir-3622a, hsa-mir-4301, hsa-mir-1234, hsa-mir-5787, hsa-mir-6511a-2, hsa-mir-4734, hsa-mir-4683, hsa-mir-3913-1, hsa-mir-6505, hsa-mir-6787, hsa-mir-3680-2, hsa-mir-4660, hsa-mir-219a-1, hsa-mir-5004, hsa-mir-8076, hsa-mir-361, hsa-mir-4751, hsa-mir-10523, hsa-mir-5047, hsa-mir-5696, hsa-mir-4728,
hsa-mir-6794, hsa-mir-27b, hsa-mir-503, hsa-mir-4508, hsa-mir-1288, hsa-mir-449c, hsa-mir-3180-1, hsa-mir-4530, hsa-mir-1538, hsa-mir-3691, hsa-mir-4687, hsa-mir-1183, hsa-mir-146b, hsa-mir-6883, hsa-mir-4308, hsa-mir-12127, hsa-mir-1843, hsa-mir-23b, hsa-mir-3913-2, hsa-mir-339, hsa-mir-153-1, hsa-mir-26a-1, hsa-mir-4716, hsa-mir-6773, hsa-let-7i,
hsa-mir-4270, hsa-mir-107, hsa-mir-4688, hsa-mir-4466, hsa-mir-149, hsa-mir-4486, hsa-mir-4488, hsa-mir-6859-2, hsa-mir-10394, hsa-mir-6847, hsa-mir-3188, hsa-mir-197, hsa-mir-1184-1, hsa-mir-4804, hsa-mir-4674, hsa-mir-651, hsa-mir-4638, hsa-mir-424, hsa-mir-4706, hsa-mir-449a, hsa-mir-4763, hsa-mir-7-2, hsa-mir-4732, hsa-mir-938, hsa-mir-6721,
hsa-mir-3658, hsa-mir-486-1, hsa-mir-3155a, hsa-mir-670, hsa-mir-3180-2, hsa-mir-619, hsa-mir-3921, hsa-mir-1271, hsa-mir-9851, hsa-mir-4692, hsa-mir-6770-2, hsa-mir-3139, hsa-mir-12136, hsa-mir-6077, hsa-mir-548al, hsa-mir-4521, hsa-mir-1225, hsa-mir-661, hsa-let-7b, hsa-mir-1229, hsa-mir-1302-10, hsa-mir-16-1, hsa-mir-626, hsa-mir-6796, hsa-mir-632,
hsa-mir-3134, hsa-mir-12130

Level 2: binding at a promoter supported by high-throughput data (391):
hsa-let-7a-1, hsa-let-7d, hsa-let-7e, hsa-let-7f-1, hsa-let-7g, hsa-mir-101-2, hsa-mir-103a-1, hsa-mir-103a-2, hsa-mir-106b, hsa-mir-1178, hsa-mir-1181, hsa-mir-1226, hsa-mir-1227, hsa-mir-1236, hsa-mir-1244-1, hsa-mir-1248, hsa-mir-1253, hsa-mir-1254-1, hsa-mir-1255a, hsa-mir-125a, hsa-mir-1266, hsa-mir-1268b, hsa-mir-1270, hsa-mir-1273c, hsa-mir-1273d,
hsa-mir-1276, hsa-mir-1278, hsa-mir-1289-1, hsa-mir-1291, hsa-mir-1292, hsa-mir-1296, hsa-mir-1302-4, hsa-mir-1303, hsa-mir-1304, hsa-mir-1306, hsa-mir-1307, hsa-mir-130b, hsa-mir-1322, hsa-mir-148a, hsa-mir-1539, hsa-mir-15b, hsa-mir-16-2, hsa-mir-17, hsa-mir-1825, hsa-mir-185, hsa-mir-18a, hsa-mir-1908, hsa-mir-191, hsa-mir-1913, hsa-mir-1914,
hsa-mir-19a, hsa-mir-19b-1, hsa-mir-20a, hsa-mir-21, hsa-mir-210, hsa-mir-22, hsa-mir-2277, hsa-mir-2278, hsa-mir-2355, hsa-mir-2467, hsa-mir-25, hsa-mir-26b, hsa-mir-2909, hsa-mir-296, hsa-mir-298, hsa-mir-29b-2, hsa-mir-29c, hsa-mir-301a, hsa-mir-301b, hsa-mir-30b, hsa-mir-30c-1, hsa-mir-30d, hsa-mir-30e, hsa-mir-3115, hsa-mir-3121,
hsa-mir-3122, hsa-mir-3127, hsa-mir-3128, hsa-mir-3133, hsa-mir-3138, hsa-mir-3140, hsa-mir-3146, hsa-mir-3150a, hsa-mir-3153, hsa-mir-3157, hsa-mir-3162, hsa-mir-3163, hsa-mir-3165, hsa-mir-3173, hsa-mir-3177, hsa-mir-3181, hsa-mir-3192, hsa-mir-3193, hsa-mir-3198-2, hsa-mir-3199-2, hsa-mir-32, hsa-mir-3202-1, hsa-mir-320b-2, hsa-mir-324, hsa-mir-33a,
hsa-mir-345, hsa-mir-3607, hsa-mir-3610, hsa-mir-3615, hsa-mir-3618, hsa-mir-3620, hsa-mir-3621, hsa-mir-3651, hsa-mir-3652, hsa-mir-3654, hsa-mir-3655, hsa-mir-3657, hsa-mir-3662, hsa-mir-3677, hsa-mir-3679, hsa-mir-3680-1, hsa-mir-3912, hsa-mir-3916, hsa-mir-3917, hsa-mir-3939, hsa-mir-3940, hsa-mir-3941, hsa-mir-3942, hsa-mir-3944, hsa-mir-425,
hsa-mir-4258, hsa-mir-4292, hsa-mir-4295, hsa-mir-4326, hsa-mir-4422, hsa-mir-4427, hsa-mir-4438, hsa-mir-4440, hsa-mir-4441, hsa-mir-4444-1, hsa-mir-4449, hsa-mir-4453, hsa-mir-4467, hsa-mir-4470, hsa-mir-4473, hsa-mir-4474, hsa-mir-4479, hsa-mir-4482, hsa-mir-4485, hsa-mir-4489, hsa-mir-4504, hsa-mir-4511, hsa-mir-4517, hsa-mir-4519, hsa-mir-4525,
hsa-mir-454, hsa-mir-4633, hsa-mir-4642, hsa-mir-4644, hsa-mir-4646, hsa-mir-4647, hsa-mir-4648, hsa-mir-4655, hsa-mir-4657, hsa-mir-4659a, hsa-mir-4663, hsa-mir-4666a, hsa-mir-4668, hsa-mir-4672, hsa-mir-4673, hsa-mir-4676, hsa-mir-4677, hsa-mir-4690, hsa-mir-4691, hsa-mir-4707, hsa-mir-4709, hsa-mir-4715, hsa-mir-4720, hsa-mir-4721, hsa-mir-4723,
hsa-mir-4727, hsa-mir-4730, hsa-mir-4738, hsa-mir-4744, hsa-mir-4745, hsa-mir-4747, hsa-mir-4748, hsa-mir-4749, hsa-mir-4753, hsa-mir-4761, hsa-mir-4765, hsa-mir-4766, hsa-mir-4771-2, hsa-mir-4774, hsa-mir-4775, hsa-mir-4779, hsa-mir-4781, hsa-mir-4782, hsa-mir-4784, hsa-mir-4786, hsa-mir-4793, hsa-mir-4800, hsa-mir-484, hsa-mir-491, hsa-mir-4999,
hsa-mir-499a, hsa-mir-5000, hsa-mir-5001, hsa-mir-5003, hsa-mir-5009, hsa-mir-5088, hsa-mir-5090, hsa-mir-5091, hsa-mir-5094, hsa-mir-5187, hsa-mir-544b, hsa-mir-548a-3, hsa-mir-548aa-2, hsa-mir-548ar, hsa-mir-548bb, hsa-mir-548d-1, hsa-mir-548e, hsa-mir-548l, hsa-mir-548o-2, hsa-mir-548u, hsa-mir-550a-1, hsa-mir-554, hsa-mir-558, hsa-mir-5582, hsa-mir-5583-2,
hsa-mir-5585, hsa-mir-561, hsa-mir-562, hsa-mir-5687, hsa-mir-5688, hsa-mir-5690, hsa-mir-5695, hsa-mir-5697, hsa-mir-5706, hsa-mir-571, hsa-mir-579, hsa-mir-580, hsa-mir-586, hsa-mir-588, hsa-mir-589, hsa-mir-590, hsa-mir-591, hsa-mir-593, hsa-mir-597, hsa-mir-600, hsa-mir-6070, hsa-mir-6079, hsa-mir-609, hsa-mir-611, hsa-mir-613,
hsa-mir-6133, hsa-mir-614, hsa-mir-621, hsa-mir-623, hsa-mir-624, hsa-mir-625, hsa-mir-628, hsa-mir-635, hsa-mir-636, hsa-mir-637, hsa-mir-638, hsa-mir-640, hsa-mir-641, hsa-mir-643, hsa-mir-644a, hsa-mir-647, hsa-mir-648, hsa-mir-6501, hsa-mir-6506, hsa-mir-6511a-1, hsa-mir-6511b-1, hsa-mir-6511b-2, hsa-mir-6512, hsa-mir-6514, hsa-mir-6515,
hsa-mir-6516, hsa-mir-658, hsa-mir-664a, hsa-mir-664b, hsa-mir-6726, hsa-mir-6728, hsa-mir-6729, hsa-mir-6737, hsa-mir-6739, hsa-mir-6741, hsa-mir-6742, hsa-mir-6743, hsa-mir-6747, hsa-mir-6748, hsa-mir-6749, hsa-mir-6750, hsa-mir-6752, hsa-mir-6753, hsa-mir-6755, hsa-mir-6758, hsa-mir-6759, hsa-mir-6762, hsa-mir-6764, hsa-mir-6766, hsa-mir-6767,
hsa-mir-6768, hsa-mir-6769a, hsa-mir-6770-1, hsa-mir-6770-3, hsa-mir-6776, hsa-mir-6778, hsa-mir-6780a, hsa-mir-6783, hsa-mir-6786, hsa-mir-6789, hsa-mir-6791, hsa-mir-6793, hsa-mir-6797, hsa-mir-6798, hsa-mir-6799, hsa-mir-6801, hsa-mir-6802, hsa-mir-6803, hsa-mir-6804, hsa-mir-6806, hsa-mir-6807, hsa-mir-6812, hsa-mir-6816, hsa-mir-6819, hsa-mir-6823,
hsa-mir-6824, hsa-mir-6827, hsa-mir-6828, hsa-mir-6832, hsa-mir-6833, hsa-mir-6836, hsa-mir-6837, hsa-mir-6838, hsa-mir-6839, hsa-mir-6840, hsa-mir-6848, hsa-mir-6849, hsa-mir-6852, hsa-mir-6853, hsa-mir-6854, hsa-mir-6855, hsa-mir-6856, hsa-mir-6857, hsa-mir-6859-3, hsa-mir-6862-1, hsa-mir-6862-2, hsa-mir-6869, hsa-mir-6877, hsa-mir-6878, hsa-mir-6879,
hsa-mir-6884, hsa-mir-6886, hsa-mir-6888, hsa-mir-6889, hsa-mir-6890, hsa-mir-6893, hsa-mir-7-1, hsa-mir-7106, hsa-mir-7108, hsa-mir-7110, hsa-mir-7111, hsa-mir-7113, hsa-mir-7161, hsa-mir-761, hsa-mir-762, hsa-mir-765, hsa-mir-769, hsa-mir-7705, hsa-mir-7706, hsa-mir-7851, hsa-mir-7856, hsa-mir-7974, hsa-mir-8055, hsa-mir-8063, hsa-mir-8064,
hsa-mir-8066, hsa-mir-8077, hsa-mir-8086, hsa-mir-877, hsa-mir-922, hsa-mir-924, hsa-mir-92a-1, hsa-mir-92b, hsa-mir-93, hsa-mir-933, hsa-mir-937, hsa-mir-939, hsa-mir-940, hsa-mir-942, hsa-mir-943, hsa-mir-99b
